microRNA set: Myeloid leukocyte
Species: Homo sapiens
Database: miEAA, Published cell specific mature

microRNAs (30):
- hsa-miR-1250-5p
- hsa-miR-191-5p
- hsa-miR-212-5p
- hsa-miR-24-3p
- hsa-miR-3135a
- hsa-miR-340-5p
- hsa-miR-378i
- hsa-miR-4286
- hsa-miR-4511
- hsa-miR-4632-3p
- hsa-miR-4690-3p
- hsa-miR-4703-3p
- hsa-miR-4724-5p
- hsa-miR-4777-3p
- hsa-miR-501-3p
- hsa-miR-5187-3p
- hsa-miR-548ac
- hsa-miR-548ag
- hsa-miR-548at-5p
- hsa-miR-5684
- hsa-miR-5699-5p
- hsa-miR-618
- hsa-miR-628-5p
- hsa-miR-6502-5p
- hsa-miR-6780b-3p
- hsa-miR-6813-5p
- hsa-miR-6833-3p
- hsa-miR-6854-5p
- hsa-miR-7848-3p
- hsa-miR-941
